response to chemical
Danio rerio, ZFIN single-gene phenotypes, by affected structure or process

Any process that results in a change in state or activity of a cell or an organism (in terms of movement, secretion, enzyme production, gene expression, etc.) as a result of a chemical stimulus.

Identifier: GO:0042221
Synonyms: response to chemical stimulus; response to chemical substance
Parent terms: is a response to stimulus
Child terms with annotated genes: chemotaxis (9); response to nutrient (1); chemosensory behavior (1); response to xenobiotic stimulus (5); response to hormone (8); response to pheromone (1); response to nicotine (3); cellular response to chemical stimulus (24); response to epinephrine (3); response to peptide (4); response to nitrogen compound (2); response to oxygen-containing compound (3); response to odorant (1)
Aspect: biological process

Genes whose perturbation gives this phenotype (7):
- unm_it840: (disrupted) unm_it840<it840/it840> (AB) ZDB-PUB-081114-15
- runx1 (RUNX family transcription factor 1): (behavioral quality of a process) runx1<hg1/hg1> ZDB-PUB-170715-2
- runx3 (RUNX family transcription factor 3): (behavioral quality of a process) runx3<w144/w144> (AB) ZDB-PUB-170715-2
- unm_it864: (disrupted) unm_it864<it864/it864> (AB) ZDB-PUB-081114-15
- unm_it275: (disrupted) unm_it275<it275/it275> (AB) ZDB-PUB-081114-15
- cbfb (core-binding factor subunit beta): (behavioral quality of a process) cbfb<w128/w128> (AB) ZDB-PUB-170715-2
- unm_it567: (disrupted) unm_it567<it567/it567> (AB) ZDB-PUB-081114-15

Further genes annotated to more specific terms (39):
- trpa1b (transient receptor potential cation channel, subfamily A, member 1b)
- p2rx7 (purinergic receptor P2X, ligand-gated ion channel, 7)
- ocrl (OCRL inositol polyphosphate-5-phosphatase)
- unm_t30233
- gabbr1b (gamma-aminobutyric acid type B receptor subunit 1b)
- rhs
- cct8 (chaperonin containing TCP1, subunit 8 (theta))
- il1b (interleukin 1, beta)
- polg (polymerase (DNA directed), gamma)
- or55d1 (odorant receptor, family 55, subfamily D, member 1)
- parlb (presenilin associated, rhomboid-like b)
- aldh1a2 (aldehyde dehydrogenase 1 family, member A2)
- duox (dual oxidase)
- lepr (leptin receptor)
- srebf1 (sterol regulatory element binding transcription factor 1)
- unm_t30235
- myo5b (myosin VB)
- slc2a12 (solute carrier family 2 member 12)
- il10ra (interleukin 10 receptor subunit alpha)
- unm_t30231
- snapc1b (small nuclear RNA activating complex, polypeptide 1b)
- apc (APC regulator of WNT signaling pathway)
- csf1ra (colony stimulating factor 1 receptor, a)
- lta4h (leukotriene A4 hydrolase)
- gba1 (glucosylceramidase beta 1)
- chrna1 (cholinergic receptor nicotinic alpha 1 subunit)
- nad
- clint1a (clathrin interactor 1a)
- unm_t30230
- polg2 (polymerase (DNA directed), gamma 2, accessory subunit)
- kif3a (kinesin family member 3A)
- pknox1.2 (pbx/knotted 1 homeobox 1.2)
- nsmaf (neutral sphingomyelinase (N-SMase) activation associated factor)
- nr4a1 (nuclear receptor subfamily 4, group A, member 1)
- rdh10a (retinol dehydrogenase 10a)
- cox7a1 (cytochrome c oxidase subunit 7A1)
- unm_t30234
- inpp5b (inositol polyphosphate-5-phosphatase B)
- spint1a (serine peptidase inhibitor, Kunitz type 1 a)
